Organism: Mus musculus
Source: Mouse Genome Informatics, Mammalian Phenotype annotations of single-gene genotypes

Genes whose perturbation gives this phenotype (12):
- Gab1 (growth factor receptor bound protein 2-associated protein 1): Gab1<tm1Thir>/Gab1<tm1Thir> PMID:10779359
- Aip (aryl-hydrocarbon receptor-interacting protein): Aip<tm1Bra>/Aip<tm1Bra> PMID:17916558
- Bmp10 (bone morphogenetic protein 10): Bmp10<b2b2711Clo>/Bmp10<b2b2711Clo>
- Megf8 (multiple EGF-like-domains 8): Megf8<b2b1702.2Clo>/Megf8<b2b1702.2Clo>; b2b1702Clo/b2b1702Clo
- b2b2739Clo: b2b2739Clo/b2b2739Clo
- Rasa3 (RAS p21 protein activator 3): Rasa3<scat>/Rasa3<scat> PMID:2383655
- Egfr (epidermal growth factor receptor): Egfr<tm1Rdk>/Egfr<tm1Rdk> PMID:7630400
- Pdgfrb (platelet derived growth factor receptor, beta polypeptide): Pdgfrb<b2b2903Clo>/Pdgfrb<b2b2903Clo>
- Gpr4 (G protein-coupled receptor 4): Gpr4<tm1Witt>/Gpr4<tm1Witt> PMID:17145776
- Fbln1 (fibulin 1): Fbln1<tm1Tmpl>/Fbln1<tm1Tmpl> PMID:11564885; Fbln1<Gt(XST011)Byg>/Fbln1<Gt(XST011)Byg> PMID:18538758
- Fermt3 (fermitin family member 3): Fermt3<tm1Ref>/Fermt3<tm1Ref> PMID:18278053
- Itgb3 (integrin beta 3): Itgb3<tm1Hyn>/Itgb3<tm1Hyn> PMID:9916135

Phenotype: petechiae
very small blood spots or splotches that appear especially in skin as a result of localized hemorrhage
Identifier: MP:0008816
Parent terms: is a abnormal skin appearance
